# regulation of retrograde vesicle-mediated transport, Golgi to ER

Organism: Bos taurus
Source: Gene Ontology annotations
Aspect: biological process
Evidence codes: IBA biological aspect of ancestor; IEA electronic annotation

Any process that modulates the frequency, rate or extent of retrograde vesicle-mediated transport, Golgi to ER.

Genes annotated directly (1):
- BET1L (Bet1 golgi vesicular membrane trafficking protein like): involved in, IBA; IEA

Identifier: GO:2000156
Synonyms: regulation of cis-Golgi to rough endoplasmic reticulum transport; regulation of cis-Golgi to rough endoplasmic reticulum vesicle-mediated transport; regulation of cis-Golgi to rough ER transport; regulation of cis-Golgi to rough ER vesicle-mediated transport; regulation of retrograde (Golgi to ER) transport; regulation of retrograde transport, Golgi to endoplasmic reticulum
Parent terms: is a regulation of vesicle-mediated transport
Regulates: regulates retrograde vesicle-mediated transport, Golgi to endoplasmic reticulum
